Gene list: 19658182-Table1a
Species: Homo sapiens
Database: Harmonizome dataset GeneSigDB Published Gene Signatures
Study: PMID:19658182
Link: http://genesigdb.org/genesigdb/signaturedetail.jsp?signatureId=19658182-Table1a
Set type: PubMedID
Association: gene-PubMedID associations by PubMedID of publication reporting gene signature
Measurement: association by data aggregation

Genes (23):
- ANK2 (ankyrin 2)
- ARHGAP6 (Rho GTPase activating protein 6)
- CDH16 (cadherin 16)
- CITED1 (Cbp/p300 interacting transactivator with ED-rich tail 1)
- CITED2 (Cbp/p300 interacting transactivator with ED-rich tail 2)
- COL9A3 (collagen type IX alpha 3 chain)
- DUSP4 (dual specificity phosphatase 4)
- EFEMP1 (EGF-like fibulin extracellular matrix protein 1)
- ELMO1 (engulfment and cell motility 1)
- FGFR2 (fibroblast growth factor receptor 2)
- FLRT1 (fibronectin leucine rich transmembrane protein 1)
- FMOD (fibromodulin)
- GATM (glycine amidinotransferase)
- KIT (KIT proto-oncogene, receptor tyrosine kinase)
- LRP4 (LDL receptor related protein 4)
- MATN2 (matrilin 2)
- PSD3 (pleckstrin and Sec7 domain containing 3)
- SLIT1 (slit guidance ligand 1)
- SPTAN1 (spectrin alpha, non-erythrocytic 1)
- TFCP2L1 (transcription factor CP2 like 1)
- TIAM1 (TIAM Rac1 associated GEF 1)
- TNS3 (tensin 3)
- TSPAN12 (tetraspanin 12)
